Organism: Xenopus tropicalis
Source: Gene Ontology annotations
Aspect: molecular function
Evidence codes: IBA biological aspect of ancestor

Genes annotated directly (1):
- sirt1 (sirtuin 1): enables, IBA

GO term: histone H3K14 deacetylase activity, NAD-dependent
Catalysis of the reaction: histone H3 N6-acetyl-L-lysine (position 14) + NAD+ + H2O = histone H3 L-lysine (position 14) + 2''-O-acetyl-ADP-D-ribose + nicotinamide. This reaction transfers an acetyl group attached to a lysine residue in H3K14 to NAD, producing nicotinamide.
Identifier: GO:0032041
Synonyms: NAD-dependent histone deacetylase activity (H3-K14 specific); NAD-dependent histone H3-K14 deacetylase activity; NAD-dependent histone H3K14 deacetylase activity
Parent terms: is a histone deacetylase activity, NAD-dependent; is a histone H3K deacetylase activity
